Relations of Homo sapiens SETD3 in MSigDB transcription factor motif sets, through Pathway Commons

SETD3 has its expression controlled by GFI1; YY1.